pre-autophagosomal structure
Homo sapiens, Enrichr library Jensen COMPARTMENTS

Set type: proteins located in a subcellular compartment
Resource: http://compartments.jensenlab.org/

Genes (29):
- ATG101 (autophagy related 101)
- ATG12 (autophagy related 12)
- ATG13 (autophagy related 13)
- ATG14 (autophagy related 14)
- ATG16L1 (autophagy related 16 like 1)
- ATG2A (autophagy related 2A)
- ATG2B (autophagy related 2B)
- ATG5 (autophagy related 5)
- ATG7 (autophagy related 7)
- ATG9A (autophagy related 9A)
- BECN1 (beclin 1)
- ILRUN (inflammation and lipid regulator with UBA-like and NBR1-like domains)
- NBR1 (NBR1 autophagy cargo receptor)
- RAB1B (RAB1B, member RAS oncogene family)
- RAB7A (RAB7A, member RAS oncogene family)
- RB1CC1 (RB1 inducible coiled-coil 1)
- SQSTM1 (sequestosome 1)
- STBD1 (starch binding domain 1)
- STX12 (syntaxin 12)
- TRAPPC8 (trafficking protein particle complex subunit 8)
- ULK1 (unc-51 like autophagy activating kinase 1)
- ULK2 (unc-51 like autophagy activating kinase 2)
- ULK3 (unc-51 like kinase 3)
- VMP1 (vacuole membrane protein 1)
- WDR45 (WD repeat domain 45)
- WDR45B (WD repeat domain 45B)
- WIPI1 (WD repeat domain, phosphoinositide interacting 1)
- WIPI2 (WD repeat domain, phosphoinositide interacting 2)
- ZFYVE1 (zinc finger FYVE-type containing 1)
